microRNA set: NABP2
Species: Homo sapiens
Database: miEAA, miRTarBase mature

microRNAs (7):
- hsa-miR-769-5p
- hsa-miR-484
- hsa-miR-342-3p
- hsa-miR-221-3p
- hsa-miR-505-3p
- hsa-let-7b-5p
- hsa-miR-92b-3p
